Set: Multicomponent signaling complex, anti-CD40 stimulated,(Birc2, Birc3, Cd40, Ikbkg, Map3k1, Traf2, Ube2n)
Species: Homo sapiens
Database: Harmonizome dataset CORUM Protein Complexes
Link: http://mips.helmholtz-muenchen.de/genre/proj/corum/complexdetails.html?id=5742
Set type: protein complex
Association: protein-protein complex associations from curated complexes
Measurement: association by literature curation

Genes (7):
IKBKG, BIRC2, MAP3K1, BIRC3, TRAF2, CD40, UBE2N
